Organism: Canis lupus familiaris
Source: Gene Ontology annotations
Aspect: molecular function
Evidence codes: IBA biological aspect of ancestor; IEA electronic annotation

Genes annotated directly (2):
- LOC608513 (uncharacterized LOC608513): enables, IBA; IEA
- TMT1A: enables, IBA; IEA

Genes annotated directly: enables, IEA (72):
- A0A8I3P325
- ALKBH8
- ASMT (acetylserotonin O-methyltransferase)
- ASMTL (acetylserotonin O-methyltransferase like)
- BCDIN3D
- BHMT (betaine--homocysteine S-methyltransferase)
- BHMT2 (betaine--homocysteine S-methyltransferase 2)
- CMTR1
- CMTR2
- COQ3
- COQ5
- DNMT1
- DNMT3A
- DNMT3B
- DOT1L
- DPH5 (diphthamide biosynthesis 5)
- EEF1AKMT1
- EEF1AKMT2
- EEF1AKMT4
- FBL (fibrillarin)
- FBLL1 (fibrillarin like rRNA 2'-O-methyltransferase 1)
- FTSJ1 (FtsJ RNA 2'-O-methyltransferase 1)
- FTSJ3 (FtsJ RNA 2'-O-methyltransferase 3)
- HEMK1
- HEMK2
- HNMT (histamine N-methyltransferase)
- LCMT1
- LOC100684019
- LOC489397 (nicotinamide N-methyltransferase)
- MEPCE (methylphosphate capping enzyme)
- METTL15
- METTL16
- METTL17
- METTL2A
- METTL3
- METTL4
- METTL5
- METTL8
- MGMT
- MRM1
- MRM2
- MRM3
- MTR
- NNMT (nicotinamide N-methyltransferase)
- NOP2 (NOP2 nucleolar protein)
- NSUN2
- NSUN3
- NSUN5
- NSUN6
- NSUN7
- NTMT1 (N-terminal Xaa-Pro-Lys N-methyltransferase 1)
- NTMT2 (N-terminal Xaa-Pro-Lys N-methyltransferase 2)
- PNMT (phenylethanolamine N-methyltransferase)
- PRMT1
- PRMT2
- PRMT5
- PRMT7
- RRP8 (ribosomal RNA processing 8)
- SAMTOR (S-adenosylmethionine sensor upstream of mTORC1)
- SETD7
- SETDB1
- SMYD3 (SET and MYND domain containing 3)
- SUV39H1
- SUV39H2
- TGS1 (trimethylguanosine synthase 1)
- TMT1B
- TRDMT1
- TRMT10A
- TRMT11
- TRMT13
- TRMT44
- ZCCHC4 (zinc finger CCHC-type containing 4)

Further genes annotated to more specific terms (104):
- A0A8I3NED1
- A0A8I3NFT6
- A0A8I3PGD2
- A0A8I3PNT1
- ALG9 (ALG9 alpha-1,2-mannosyltransferase)
- ANTKMT
- ASH1L
- ATPSCKMT (ATP synthase c subunit lysine N-methyltransferase)
- BUD23
- CAMKMT (calmodulin-lysine N-methyltransferase)
- CARM1
- CARNMT1 (carnosine N-methyltransferase 1)
- COMT (catechol-O-methyltransferase)
- COMTD1 (catechol-O-methyltransferase domain containing 1)
- CSKMT
- DCPH1 (damage control phosphatase 1)
- DIMT1
- EHMT1
- EHMT2
- EMG1
- ETFBKMT
- EZH1 (enhancer of zeste 1 polycomb repressive complex 2 subunit)
- EZH2 (enhancer of zeste 2 polycomb repressive complex 2 subunit)
- FBXO11 (F-box protein 11)
- GAMT (guanidinoacetate N-methyltransferase)
- GNMT (glycine N-methyltransferase)
- GPR153 (G protein-coupled receptor 153)
- HENMT1
- HPD (4-hydroxyphenylpyruvate dioxygenase)
- JARID2 (jumonji and AT-rich interaction domain containing 2)
- KDM6B (lysine demethylase 6B)
- KMT2A
- KMT2B
- KMT2D
- KMT5B
- KMT5C
- LOC100686099 (zinc finger protein 84)
- LOC478072 (probable dimethyladenosine transferase)
- LOC609469
- METTL1
- METTL13
- METTL14
- METTL18
- METTL21A
- METTL21C
- METTL21EP
- METTL22
- METTL23
- METTL25B
- METTL9
- NDUFAF5 (NADH:ubiquinone oxidoreductase complex assembly factor 5)
- NDUFAF7 (NADH:ubiquinone oxidoreductase complex assembly factor 7)
- NSD1 (nuclear receptor binding SET domain protein 1)
- NSD2 (nuclear receptor binding SET domain protein 2)
- NSD3 (nuclear receptor binding SET domain protein 3)
- PCIF1 (phosphorylated CTD interacting factor 1)
- PCMT1 (protein-L-isoaspartate (D-aspartate) O-methyltransferase)
- PCMTD1 (protein-L-isoaspartate (D-aspartate) O-methyltransferase domain containing 1)
- PCMTD2 (protein-L-isoaspartate (D-aspartate) O-methyltransferase domain containing 2)
- PEMT (phosphatidylethanolamine N-methyltransferase)
- PRDM16 (PR/SET domain 16)
- PRDM2 (PR/SET domain 2)
- PRDM6 (PR/SET domain 6)
- PRDM8 (PR/SET domain 8)
- PRMT3
- PRMT6
- PRMT8
- PRMT9
- RNMT
- SETBP1 (SET binding protein 1)
- SETD1A
- SETD1B
- SETD2
- SETD3
- SETD4 (SET domain containing 4)
- SETD5 (SET domain containing 5)
- SETD6
- SETDB2
- SETMAR (SET domain without mariner transposase fusion)
- SMYD1 (SET and MYND domain containing 1)
- SMYD2 (SET and MYND domain containing 2)
- SMYD5 (SMYD family member 5)
- TARBP1 (tRNA guanosine 2 -O-methyltransferase TARBP1)
- TFB1M (transcription factor B1, mitochondrial)
- TFB2M (transcription factor B2, mitochondrial)
- THUMPD2 (THUMP domain containing 2)
- THUMPD3
- TOMT
- TP53BP1 (tumor protein p53 binding protein 1)
- TPMT (thiopurine S-methyltransferase)
- TRMT1
- TRMT10B
- TRMT10C
- TRMT112
- TRMT1L
- TRMT2A
- TRMT5
- TRMT61A
- TRMT9B
- TSLIG3A (tRNA splicing ligase complex subunit 3A)
- TSLIG3B (tRNA splicing ligase complex subunit 3B)
- TYMS (thymidylate synthetase)
- VCPKMT
- ZNF467 (zinc finger protein 467)

GO term: methyltransferase activity
Catalysis of the transfer of a methyl group to an acceptor molecule.
Identifier: GO:0008168
Parent terms: is a transferase activity, transferring one-carbon groups
Child terms with annotated genes: C-methyltransferase activity (6); N-methyltransferase activity (96); O-methyltransferase activity (22); S-methyltransferase activity (9); RNA methyltransferase activity (62); protein methyltransferase activity (91); S-adenosylmethionine-dependent methyltransferase activity (157); DNA-methyltransferase activity (4); 5,10-methylenetetrahydrofolate-dependent methyltransferase activity (1)
